Organism: Aspergillus nidulans FGSC A4
Source: Gene Ontology annotations
Aspect: biological process
Evidence codes: IBA biological aspect of ancestor

Genes annotated directly (1):
- isn1 (IMP 5'-nucleotidase): involved in, IBA

GO term: IMP catabolic process
The chemical reactions and pathways resulting in the breakdown of IMP, inosine monophosphate.
Identifier: GO:0006204
Synonyms: IMP breakdown; IMP catabolism; IMP degradation
Parent terms: is a purine ribonucleotide catabolic process; is a purine ribonucleoside monophosphate catabolic process; is a IMP metabolic process
